# GO0005770 late endosome

Organism: Mus musculus
Source: miEAA, miRWalk GO mature

microRNAs (22):
- mmu-miR-124-3p
- mmu-miR-136-5p
- mmu-miR-149-5p
- mmu-miR-15a-5p
- mmu-miR-16-5p
- mmu-miR-17-5p
- mmu-miR-181a-5p
- mmu-miR-19b-3p
- mmu-miR-1a-3p
- mmu-miR-206-3p
- mmu-miR-223-3p
- mmu-miR-24-3p
- mmu-miR-301b-3p
- mmu-miR-30e-5p
- mmu-miR-324-3p
- mmu-miR-340-5p
- mmu-miR-34b-5p
- mmu-miR-362-5p
- mmu-miR-425-5p
- mmu-miR-758-3p
- mmu-miR-7b-5p
- mmu-miR-9-5p
